Organism: Canis lupus familiaris
Source: Gene Ontology annotations
Aspect: biological process
Evidence codes: IEA electronic annotation

Genes annotated directly: involved in, IEA (4):
WNT5A TBX2 FAP OR51E2

GO term: melanocyte proliferation
The multiplication or reproduction of melanocytes, resulting in the expansion of a cell population. A melanocyte is a pigment cell derived from the neural crest. It contains melanin-filled pigment granules, which give a brown to black appearance.
Identifier: GO:0097325
Parent terms: is a epithelial cell proliferation
